Gene set: PMC6368841-peerj-07-6397-s001.xlsx-mRNA up-regulation-The List Of mRNAs Whose Expressions Were Up-Regulated In Tongue Squamous Cell Carcinoma
Species: Homo sapiens
Database: Enrichr library Rummagene signatures
Study: PMC6368841
Set type: gene sets mined from supplementary tables of open-access papers
Resource: https://rummagene.com/

Labelled up (762):
A4GNT AADACL3 ABCC2 ACAN ACOD1 ADAM12 ADAMDEC1 ADAMTS12 ADAMTS14 ADAMTS15 ADAMTS16 ADAMTS2 ADAMTS20 ADAMTS6 ADAMTS7 ADGRE1 ADTRP AEBP1 AFP AIM2 AJAP1 ALB ALPG ALPI ALPP
AMDHD1 AMIGO2 AMTN AMZ1 ANKRD34B ANXA10 ANXA13 APBA2 APELA APOA4 APOC1 APOC3 APOE APOH APOL1 APOL2 AQP9 ARL14 ARL14EPL ARTN ASIC2 ASPN ASPRV1 ATP8A2 ATP8B3
B4GALNT1 B4GALNT2 BCAT1 BEND6 BGN BHLHE40 BMP1 BMP8A BMP8B BRDT BST2 C1QL1 C1QL4 C1QTNF12 C1QTNF6 C9 CA9 CACNA1B CAGE1 CALB1 CAMK2N2 CASP14 CAV1 CBLN2 CBY2
CCDC194 CCIN CCL11 CCL13 CCL18 CCL26 CCL3 CCL3L1 CCL3L3 CCL7 CCL8 CCN4 CCN6 CCNA1 CD276 CD70 CD80 CDH11 CDH4 CDKN2A CDX1 CDX2 CEACAM1 CEACAM21 CEACAM5
CEACAM6 CEACAM7 CEBPE CELSR3 CENPA CEP55 CERCAM CFAP251 CGB1 CGB2 CGB3 CGB5 CGB7 CGB8 CHRNA6 CHRNA9 CHST11 CHST2 CILP2 CLDN14 CLDN6 CLEC12A CLEC1B CLMP CMPK2
CNGB1 CNGB3 CNTNAP2 COL10A1 COL11A1 COL12A1 COL13A1 COL16A1 COL1A1 COL1A2 COL22A1 COL27A1 COL2A1 COL3A1 COL4A1 COL4A2 COL4A5 COL4A6 COL5A1 COL5A2 COL5A3 COL6A1 COL6A2 COL6A3 COL7A1
COL8A1 CPA6 CPXM1 CPZ CREG2 CRYGC CSF2 CSMD2 CSMD3 CSPG4 CST8 CT45A1 CT45A10 CT45A2 CT45A3 CT45A5 CT45A6 CT45A7 CT45A8 CT45A9 CTHRC1 CTSE CTSL CTSV CXCL10
CXCL11 CXCL13 CXCL9 CXCR1 CYP27B1 DCBLD1 DCSTAMP DHRS2 DISP2 DISP3 DKK1 DLL3 DLX1 DLX2 DLX6 DMBX1 DMP1 DMRTA2 DNAH17 DNMT3B DPF1 DRD5 DSCAM DUSP9 E2F1
EIF5A2 ELAVL2 ELOVL3 EMILIN1 EMX1 EN1 EN2 ENO2 EPHA8 EPHB2 EPO EPSTI1 EPYC ESPNL ETV3L EVA1A EXOC3L4 F2 F2RL2 FADS1 FADS2 FADS3 FAM163A FAM178B FAP
FBN2 FBXO39 FCGR3A FCGR3B FEZ1 FGA FGB FGF19 FGF5 FGG FGL1 FIBCD1 FKBP10 FN1 FNDC1 FOLR2 FOLR3 FOXB1 FOXC2 FOXD1 FOXE3 FOXH1 FOXI3 FOXL1 FOXL2
FRMD5 FSD1 FST FSTL3 FXYD5 FZD2 GAD1 GAL GARIN1B GAST GATA4 GBP5 GBX2 GDF6 GDPD2 GFI1 GJC1 GLIS1 GNGT1 GPC2 GPR158 GPR176 GPR39 GPR50 GPRIN1
GREM1 GRIA3 GRIN2D GSDME GTSF1 GUCA1A GUCA1ANB-GUCA1A H1-6 H2AC4 H2AC7 H2AC8 H2BC13 H3C13 H3C14 H3C15 HAP1 HAPLN1 HAS2 HDGFL1 HES7 HHIPL1 HHIPL2 HK3 HKDC1 HMGA2
HMX2 HORMAD1 HOXA1 HOXA10 HOXA11 HOXA13 HOXA6 HOXA7 HOXA9 HOXB13 HOXB7 HOXB8 HOXB9 HOXC10 HOXC11 HOXC12 HOXC13 HOXC4 HOXC5 HOXC6 HOXC8 HOXC9 HOXD1 HOXD10 HOXD11
HOXD12 HOXD13 HOXD4 HOXD9 HRG HSD17B6 HTR1D HTR2C HTR7 HTRA3 HTRA4 IBSP ICAM5 IFI27 IFI27L1 IFI27L2 IFI44 IFI44L IFIT1 IFIT1B IFIT2 IFIT3 IFNE IFNK IFNL1
IFNL2 IFNL3 IGF2BP1 IGF2BP2 IGF2BP3 IGFBP1 IGFBP6 IGFL2 IGFL3 IGFL4 IL11 IL12RB2 IL24 IL2RA INHBA ISG15 ITGA11 ITGA3 ITGA5 ITGA6 IZUMO1 JAML JPH3 KCNE4 KCNK9
KHDC1 KHDC1L KIAA1549L KIF12 KIF14 KIF26B KIF3C KLF17 KLF7 KLHDC7B KLK5 KNG1 KREMEN2 KRT10 KRT79 KRT82 KRT9 KRTAP10-1 KRTAP10-10 KRTAP10-11 KRTAP10-12 KRTAP10-2 KRTAP10-3 KRTAP10-4 KRTAP10-5
KRTAP10-6 KRTAP10-8 KRTAP10-9 KRTAP19-3 KRTAP4-1 LAG3 LAIR1 LAIR2 LAMA1 LAMA3 LAMC2 LAMP5 LBX2 LHB LHFPL5 LHX1 LHX2 LHX3 LHX5 LHX9 LINGO2 LIPC LOXL2 LPCAT1 LRRC15
LRRN4 LTBP1 LUM LY6K LYPD8 MAGEA1 MAGEA10 MAGEA11 MAGEA12 MAGEA2 MAGEA2B MAGEA3 MAGEA4 MAGEA6 MAGEA8 MAGEA9 MAGEA9B MAGEB1 MAGEB2 MAGEB4 MAGEB6 MAGEB6B MAGEC2 MATN3 MCEMP1
MEFV MFAP2 MGAT5B MICAL2 MIOX MIXL1 MMP1 MMP10 MMP11 MMP12 MMP13 MMP14 MMP19 MMP3 MMP8 MMP9 MOV10L1 MROH2A MSANTD3-TMEFF1 MSC MYBL2 MYBPHL MYL4 MYL7 MYO3B
MYO7B NECAB2 NELL2 NETO1 NFE2 NGB NGF NID1 NID2 NKX2-1 NKX3-2 NKX6-1 NLGN4X NLGN4Y NLRP10 NLRP2 NLRP7 NOTO NOX4 NPBWR1 NPSR1 NPW NR5A1 NRIP3 NT5E
NTM NTMT2 NTRK1 NTSR1 NUTM2A NUTM2B NUTM2D NUTM2E NUTM2F NUTM2G NXPH4 OASL OBP2A OBP2B ODAPH OLFML2B OLR1 ONECUT1 ONECUT2 ONECUT3 OR1J2 OR1J4 OR2B6 OR2L2 OR2L3
OR2L5 OR2L8 ORM1 ORM2 P3H1 P3H2 P4HA3 PADI3 PAX5 PCDHGC5 PCSK9 PDCD1LG2 PDPN PDZK1 PDZK1P1 PHF24 PI15 PIEZO2 PIF1 PLA2G2F PLA2G7 PLAC1 PLAU PLCXD2 PLEK2
PLOD2 PLPP4 PLPPR5 PMEPA1 PNCK PNMA6E PNMA6F PNPLA5 POSTN POU4F1 POU6F2 PPBP PPEF1 PPP4R4 PROC PROCR PRSS51 PSG1 PSG3 PSG4 PSG6 PSG7 PSG8 PSG9 PTGS2
PTHLH PTK7 PTPRN PTPRR PXDN RAB3B RAB42 RAG1 RASGEF1A RASGRF1 RBM46 RBP1 RCN3 RETN RFX8 RGS4 RNASE10 ROR2 ROS1 RPE65 RSAD2 RTBDN RTP3 RXFP1 RXFP3
SALL1 SALL4 SATL1 SCG5 SCN9A SCUBE3 SDS SERPINA10 SERPINA9 SERPINE1 SERPINE2 SERPINH1 SFRP4 SGIP1 SH2D2A SH2D4B SH2D5 SHISAL1 SHOX2 SIGLEC15 SLC11A1 SLC15A3 SLC17A9 SLC22A1 SLC24A2
SLC2A6 SLC5A12 SLC6A2 SLC6A7 SLCO1B1 SLCO1B3 SLCO1B7 SLCO6A1 SLFN14 SMC1B SNAI2 SNX10 SOHLH1 SOST SOX1 SOX11 SOX30 SP8 SPARC SPOCD1 SPOCK1 SPP1 SPRY4 SSX1 SSX2
SSX2B SSX3 SSX4 SSX4B SSX5 SSX6P SSX7 SSX8P SSX9P STAT4 STC2 STEAP1 STEAP1B STK31 STPG4 STRA8 SULF1 SULT1E1 SUN3 SYCP2 SYNDIG1 SYNGR3 SYNGR4 SYT16 TBX18
TCF24 TDRD6 TENM2 TENM3 TERT TEX29 TFAP2E TFPI2 TGFBI TH THBS2 THSD1 THY1 TINAG TLL1 TLX2 TM4SF19 TM6SF2 TMEFF1 TMEM26 TMEM278 TMEM52B TNC TNFAIP6 TNFSF4
TOX2 TREM1 TREM2 TREML4 TRIM15 TRIML1 TRIML2 TRPA1 TSBP1 TSKS TSPAN10 TTYH3 UCN2 USP17L1 USP17L10 USP17L11 USP17L12 USP17L13 USP17L15 USP17L17 USP17L18 USP17L19 USP17L2 USP17L20 USP17L21
USP17L22 USP17L24 USP17L25 USP17L26 USP17L27 USP17L28 USP17L29 USP17L3 USP17L30 USP17L4 USP17L5 USP17L6P USP17L7 USP17L8 USP18 USP41P VAX1 VCAN VEGFC WARS1 WFDC12 WNT2 WNT7A WT1 XAF1
ZAN ZBP1 ZBTB32 ZFP42 ZFP92 ZFR2 ZG16 ZIC2 ZIC5 ZNF469 ZP1 ZPLD1
